Organism: Homo sapiens
Source: Enrichr library DisGeNET
Set type: genes associated with a disease
Resource: https://www.disgenet.org

Genes (25):
- SMC3 (structural maintenance of chromosomes 3)
- SLC39A4 (solute carrier family 39 member 4)
- PLCD1 (phospholipase C delta 1)
- GJB6 (gap junction protein beta 6)
- HDAC8 (histone deacetylase 8)
- PSIP1 (PC4 and SRSF1 interacting protein 1)
- APOE (apolipoprotein E)
- PKP1 (plakophilin 1)
- ADAM17 (ADAM metallopeptidase domain 17)
- TP63 (tumor protein p63)
- DKC1 (dyskerin pseudouridine synthase 1)
- NIPBL (NIPBL cohesin loading factor)
- MBTPS2 (membrane bound transcription factor peptidase, site 2)
- SMC1A (structural maintenance of chromosomes 1A)
- MMP1 (matrix metallopeptidase 1)
- COL7A1 (collagen type VII alpha 1 chain)
- LACRT (lacritin)
- KMT2A (lysine methyltransferase 2A)
- MSMO1 (methylsterol monooxygenase 1)
- USB1 (U6 snRNA biogenesis phosphodiesterase 1)
- SAT1 (spermidine/spermine N1-acetyltransferase 1)
- TRAF3IP2 (TRAF3 interacting protein 2)
- SETD5 (SET domain containing 5)
- RAD21 (RAD21 cohesin complex component)
- IL4 (interleukin 4)

Gene list: Blepharitis
